Organism: Homo sapiens
Source: Enrichr library Rare Diseases GeneRIF ARCHS4 Predictions
Set type: genes associated with a disease
Resource: https://www.ncbi.nlm.nih.gov/gene/about-generif

Genes (200):
A1CF, A2M, ABCB11, ABCB4, ABCC2, ABCG5, ABCG8, AC013444.1, ACOD1, ACOT12, ACSL1, ACSL4, ACSM5, ADH1A, ADH4, ADH6, ADORA2A, AFM, AGT, AGXT, AHSG, AKR1C4, ALB, ALDH4A1, AMBP,
AMDHD1, AMPD3, ANG, ANGPTL3, AOX1, APCS, APOA2, APOA5, APOB, APOC1, APOC2, APOC4-APOC2, APOF, APOH, APOM, AQP9, ARG1, ASGR1, ASGR2, ATP13A3, BAAT, BCL3, BHMT2, C2, C3,
C3P1, C4A, C4BPA, C6, C8A, C8B, C9, CCRL2, CEBPB, CFB, CFHR1, CFHR2, CFHR3, CFHR4, CFHR5, CFI, CP, CPB2, CXCL3, CXCL8, CYP2C8, CYP2C9, CYP2D6, CYP2E1, CYP4A11,
CYP4A22, CYP4F3, CYP8B1, DPYS, EHD1, F11, F12, F13B, F2, F5, F7, F9, FCN2, FGA, FGB, FGG, FGL1, FMO3, FMO5, FNDC3B, FTCD, G6PC1, GCKR, GJB1, GK,
GLYCTK, GPR84, GRAMD1A, GYS2, HAO1, HAO2, HGD, HGFAC, HNMT, HP, HPD, HPN, HPR, HPX, HSD17B6, ICAM1, IER3, IGFBP1, IL1B, IL27, IL6, INHBC, IRAK2, ITIH1, ITIH2,
ITIH3, ITIH4, KMO, KNG1, LACTB, LILRB2, LPA, LRG1, MAT1A, MMP19, MSC, MST1, MST1P2, MTND4P20, NFKB1, NFKB2, NINJ1, OLR1, ORM1, ORM2, PAH, PFKFB3, PIK3AP1, PILRA, PLAUR,
PLG, PON1, PRODH2, PTGS2, RNF19B, RP4-608O15.3, RP5-966M1.6, SAA4, SDS, SERPINA1, SERPINA11, SERPINA4, SERPINA5, SERPINA7, SERPINB2, SERPINC1, SERPIND1, SERPINF2, SLAMF7, SLC13A5, SLC22A1, SLC22A7, SLC25A47, SLC2A2, SLC2A6,
SLC38A3, SLC39A14, SLCO1B1, SMLR1, SOCS3, SOD2, SPHK1, SQOR, SRC, TAT, TDO2, TF, TLR2, TNF, TNFAIP2, TNIP1, TRAF1, TRIM25, UGT1A4, UGT2B10, UGT2B4, UGT2B7, UROC1, VTN, ZC3H12A

Set: Meningococcemia
